# BIOCARTA_IL10_PATHWAY

Organism: Homo sapiens
Source: MSigDB 2026.2.Hs, BioCarta pathways

IL-10 Anti-inflammatory Signaling Pathway. IL-10 is a cytokine with potent anti-inflammatory properties, repressing the expression of inflammatory cytokines such as TNF-alpha, IL-6 and IL-1 by activated macrophages. The IL-10 receptor is in the JAK/STAT class of receptors but activation of the JAK/STAT pathways by IL-10 does not appear on its own to be responsible for the anti-inflammatory properties of this cytokine. The anti-inflammatory actions of IL-10 appear to require induction of the enzyme heme oxygenase-1 (HO-1) through a map kinase pathway involving the p38 kinases. HO-1 is involved in the biosynthesis of heme, and catalyzes a reaction producing carbon monoxide, free iron, and the heme precursor biliverdin. HO-1 is induced by IL-10 and is also induced by oxidative stress. Blocking HO-1 with inhibitors or antisense blocks the anti-inflammatory actions of IL-10. The anti-inflammatory actions of HO-1 appear to be the result of signaling by carbon monoxide it produces since removal of CO blocks the anti-inflammatory action of IL-10 and HO-1. The anti-inflammatory actions of IL-10 may be therapeutically useful either directly or through modulation of HO-1 activity.

Members (13):
BLVRA BLVRB HMOX1 IL10 IL10RA IL10RB IL1A IL6 JAK1 STAT1 STAT3 STAT5A TNF
